vasopressin
Homo sapiens, DrugCentral

Targets (4):
- AVPR1A (arginine vasopressin receptor 1A): agonist; mechanism of action; pKi 9.59; gpcr
- AVPR1B (arginine vasopressin receptor 1B): agonist; mechanism of action; pKi 9.31; gpcr
- AVPR2 (arginine vasopressin receptor 2): agonist; mechanism of action; pKi 8.92; gpcr
- OXTR (oxytocin receptor): pKi 8.78; gpcr
